Phenotype: decreased size of the thyroid
Species: Xenopus laevis
Database: Xenbase phenotype annotations
Description: An abnormal reduction in the size of the thyroid.
Identifier: XPO:0129055
Synonyms: abnormally small thyroid

Genes whose perturbation gives this phenotype (3):
- trpc4ap.L (transient receptor potential cation channel, subfamily C, member 4 associated protein L homeolog): morpholino injection PMID:32428920
- zbtb26.L (zinc finger and BTB domain containing 26 L homeolog): morpholino injection PMID:34946811
- zbtb26.S (zinc finger and BTB domain containing 26 S homeolog): morpholino injection PMID:34946811
